Transcription factor: RARA (retinoic acid receptor alpha)
Species: Homo sapiens
Database: ChEA3, ReMap ChIP-seq library
Content: genes near the strongest ChIP-seq peaks of the factor, merged over experiments

Putative targets (1453):
MIR5684, JUNB, HOXA9, MIR196B, HOXA10, HOXA10-AS, HOXA11-AS, HOXA11, MIR23A, MIR27A, MIR24-2, RHOF, LINC01089, SETD1B, DNAJC4, TRPT1, NUDT22, HOTTIP, VEGFB, HOXA7, FKBP2, HOXA13, PPP1R14B, GABARAP, ELP5,
CTDNEP1, PHF23, PLCB3, PRDX2, HOXA3, LFNG, IER2, STX10, MIR4648, NANOS3, ARHGAP45, GIT1, NFIC, ANKRD13B, HOXA6, MIR4530, ZFP36, ERF, PRR7-AS1, DVL2, PRR7, TMC8, PLEKHG2, ZFTRAF1, KIFC2,
RNASEH2A, MKNK2, CIC, CDC25B, CENPB, TMC6, PER1, FERMT3, FOXH1, PPP1R16A, PCGF1, LBX2, LBX2-AS1, AHDC1, CCDC85B, SPEF1, TONSL, GSK3A, FIBP, TLX2, PFN1, VAMP2, ENO3, MIDN, RIN1,
DBN1, SLC16A3, CCDC142, TTC31, HOXA5, CIRBP, CLDN7, CD7, BMI1, NDUFS7, CD248, CTSW, GPT, MRPL53, SLC33A2, SSBP4, MIR6883, NOS3, HEXIM1, ATG9B, PIDD1, RPLP2, SNORA52, PNPLA2, DDA1,
MIR6787, CDK5, SLC4A2, ABCB8, SOCS3, ABHD8, MIR4740, BAHCC1, FOSL1, ATP5F1D, MAN2A2, PLEC, ANKRD13D, LINC01970, CCDC57, NACC1, TRMT112, PRDX5, TLE3, EFEMP2, GAMT, PDE4A, PEAK3, LINGO3, MRPL34,
TRMT1, TAFAZZIN, DNASE1L1, ASIC3, GPR137, GRK2, ISG15, TONSL-AS1, FUT7, HES4, SPATA2L, SIRT7, MAFG, MILIP, RN7SL619P, REXO1, CDC37, ITGA7, BLOC1S1, CCDC88B, MOGS, DAZAP1, ALDH3B1, SLC25A11, ITGB2-AS1,
MED29, RECQL4, PAF1, RNF167, LRRC14, NPDC1, MIR4513, COMMD3-BMI1, MIR7155, CRACR2B, LINC02481, ZNF865, S100P, C2CD2L, ANTKMT, COMMD3, UNC93B1, USHBP1, TNK2-AS1, ITGB2, BRMS1, KLF16, HOOK2, H2AX, ANKLE1,
MIR6893, SNORD118, METRN, ZNF213-AS1, DNASE2, ATP6AP1, ACTG1, GDI1, CBARP, UNC45A, ENTPD2, ESRRA, HEXIM2, KCNH2, FOSB, ZNF784, PPM1N, WBP1, HAGHL, CCDC78, CARD19, RNF44, CDHR2, FIZ1, PCYT2,
ERCC1, CIRBP-AS1, PLCD3, CFL1, LINC01730, RDH5, ABCA2, CSK, RTN2, BTBD2, IRF4, FBXL16, ZNF213, SLC25A22, CDC34, MAF1, SAMD1, CBX4, ZNF524, AGRN, POLR2E, TNK2, RPL13A, JSRP1, MAFK,
FSCN2, AJM1, ACBD4, LINC01977, SECTM1, OAZ1, TMEM107, ADISSP, DOT1L, PANO1, AP3D1, KLF1, PHPT1, FAM50A, MAP3K6, INO80B-WBP1, INO80B, SNORD32A, CYC1, MIR4638, TRIM41, MIR324, RPS11, SNORD33, C19orf67,
SNORD34, SNORD35A, SPAG7, MIR1181, SNORD35B, VPS9D1-AS1, SPAG6, ABCA7, HDDC3, MIR6782, DQX1, FASN, ATXN7L3, ARHGAP4, SNORA70, PLIN5, BAD, B4GAT1, PERM1, NAA10, MIR150, DPAGT1, LINC02908, TPGS1, CAMK2N2,
ZBTB7A, LRRC25, MIR3940, LINC01547, IL40, SLX9, VASP, IZUMO4, WDR90, LRG1, WDR24, PCSK4, REEP6, TRIM7, MOB3A, RBCK1, CATSPERZ, GCDH, RHOT2, FLT3LG, FASTK, JMJD8, SPACDR, RARG, MAMDC4,
MIR661, CD151, MIR4292, LINC01962, PCOLCE-AS1, MPDU1, WDR97, ZFP36L2, SHARPIN, MUS81, MRFAP1L1, FAAP20, NFYA, STUB1, KCNK4, RENBP, CD68, TSEN54, CASKIN2, MIR6864, CBX8, TMUB1, HOXA4, HTRA2, ING1,
SNORA67, SNORA48, SNORD10, RN7SL684P, CARS2, LINC01126, GZMM, PCOLCE, ZNF580, MIR6865, EEF1AKMT4-ECE2, SH3BP2, ALG3, AUP1, ZNF581, EIF4A1, FCGRT, PDLIM2, ZNF526, RHBDL1, DEDD2, HOXA-AS3, BABAM1, TBC1D17, SOX12,
C19orf25, NEK8, GIPC3, DLG4, TLCD1, MIR181C, UBTF, RARA, GTF2F1, AGAP3, VPS28, BCOR, MIR6785, LTBP4, MIR6858, CCDC183-AS1, PKN1, MIR181D, NPB, MOSPD3, FES, RABL6, MIR6794, DENND3, PNKP,
PRSS57, GPS2, NEURL4, PLEKHN1, AKT1S1, MCM7, KLHL17, RTKN, CDT1, AP4M1, PRKACA, PPP1R35, MIR6790, HMBS, RARA-AS1, GP1BA, NOC2L, GRINA, ZNF598, NPW, DDIT4, FCN3, MBD3, KHSRP, C8orf58,
SKI, CCDC106, BLOC1S4, INAFM2, SYTL1, MIR4754, ZNF837, RPS5, DDIT4-AS1, SAPCD2, SNORD4B, INTS1, RASSF1-AS1, GPAA1, SOX15, CCDC9B, SNORD42A, ITGB7, CORO1B, EEF1G, ADAMTSL5, LRRC24, CARD9, LINC02482, RNA5SP392,
PLPPR2, PIEZO1, FAM174C, PDLIM7, PTPRCAP, PLIN4, CD63, RASSF1, BCL3, NDUFS8, MIR4298, ZNF276, ZMYND10-AS1, SNORD4A, PLCB2, LSP1, CSNK1D, RPS6KB2-AS1, MCAT, SIPA1, TSPO, LINC02166, PYCR1, JADE2, STIP1,
VPS9D1, MYO1G, RN7SL219P, DISP2, LYL1, NUDT8, MCRIP2, MIR212, MIR132, MIR6088, ECE2, GRIFIN, SHD, NECAB3, SLC2A4, PHGR1, GNB2, TUSC2, CABP4, EHBP1L1, METTL26, PLCB2-AS1, GPR152, BTBD19, RN7SL236P,
FAM89B, MIR4690, UBE2I, MIR6747, MYL11, PLP2, HIC1, MIR3188, SLC25A29, MIR6885, JUND, MFSD12, RNU5E-6P, MIR6847, GADD45B, TMEM205, RAB3D, ACADVL, HCFC1, TBC1D10B, SSH3, ZNRD2, ZNRD2-DT, PKMYT1, SNORD42B,
NFKBID, TMEM187, SH2B3, HCST, SNORA9, SNORD95, CTSD, RPS15, GNG8, HCFC1-AS1, GREP1, MADCAM1, DYNLT4, RPS6KB2, CEND1, RUNX3, SNORD96A, TMEM134, CDKN2A, SNHG15, CDKN2B-AS1, HMG20B, PTGIR, MIR345, AHNAK,
LZTS3, EXOSC4, ACAP1, DIDO1, CCDC159, GID8, ISYNA1, MIR7113, ZMYND10, PLXNA3, NHERF2, TMEM88, ZNF48, AGO2, BEST2, TMUB2, ANKRD63, C8orf82, RPL23A, MIR1224, LLGL2, ASB16-AS1, NR1D1, CCAR2, HYAL2,
APC2, RCN3, SYNGR3, RPL10, ID1, RNA5SP473, TSPAN32, SERTAD1, IGFLR1, EIF5A, MIR106B, ARID3A, ZNF497, SAMD11, GIGYF1, CAMKK1, MIR93, C11orf21, CYB5D1, ALYREF, EHD1, ZSWIM4, MIR25, SENP3-EIF4A1, CSKMT,
SNORA57, C11orf98, ATP13A2, RACK1, RNU5B-1, NINJ1, ERICD, P2RX1, SNAPC4, MIR1199, CDK9, TMEM151A, MIR4691, MIR3193, CD164L2, CYB561D2, MIR3960, EDF1, LINC01775, LMNA, NPRL2, CNN2, RAB34, ACTL10, FSTL3,
ANAPC11, GCAT, SENP3, E2F1, CRTC2, FAM131A, SH2D3C, NIBAN2, GFER, NOXO1, CNPY4, GPX4, LIMK1, PARP16, MIR8085, TYROBP, IRF2BPL, NR2F6, DCPS, SLC17A9, TAF6, MEX3A, TRIB3, ZNF853, LMAN1L,
RPL18, LSM14B, ABHD17A, P4HB, UQCC3, RPS19BP1, C11orf68, NEURL2, MIR192, SPHK2, DRAP1, SNORD66, MIR194-2, H1-0, TBXA2R, MAST1, UQCR11, LINC01273, THOC6, HCFC1R1, SH2D3A, MIR6737, MAPK12, MIR3189, PALM,
CACTIN-AS1, TMIGD2, FOXO3, HDAC10, RPS6KA4, TUBGCP6, MIR4505, MYADML2, LBHD1, MAGIX, HES7, MISP3, TRIM8, PAQR4, CTSA, PSENEN, CLDN6, YIF1A, RHOC, PLTP, OVCA2, MIR194-2HG, RTBDN, PPP1R9B, SDF2L1,
TFEB, MIR301B, U2AF1L4, LRCH4, PDZD7, SFXN3, LMNB2, PTOV1-AS2, MIR130B, PRX, CRIP1, PLK3, MIR4489, MATCAP1, FSD1, TUT1, MGAT4B, PRKD2, KLF9, PPP1CA, BRAT1, PRICKLE3, SQSTM1, CDK10, LTBP3,
CLDN9, TNFRSF12A, FAM171A2, ABHD15, HSP90AB1, RNU5A-1, AXIN1, RNF225, RBM38, FLYWCH2, CYTH2, LINC02870, DNLZ, COPS6, NAA38, KMT2B, YY1, SGCA, CHD3, OARD1, CBX2, DDX39A, DENND4B, PCNX3, RNU7-1,
ANO8, TEDC1, MAP3K11, GTPBP3, PTPN6, DBP, NRSN2-AS1, NRSN2, VGF, FMNL1, MIR3202-1, BCKDK, PSMD2, TNFSF13, YBX2, EXOC3L1, ORAI2, RPS16, C12orf57, TMEM105, UBXN1, PPM1J, EIF4G1, SPEM1, NCOR2,
MIR4316, MIR4653, SUPT5H, SPATA25, CYTH4, E2F4, MIR4647, PRMT2IP, PSMA7, OLIG1, UAP1L1, TSC22D4, CREB3L4, RNU6-327P, GOLGA3, ZCCHC3, FBRS, APRT, TGFB1, MRPL12, SS18L1, PRR19, ARHGDIA, MXD4, TNNI2,
ZCWPW1, RHOG, AP5S1, PRR14, LIN37, GPR25, CATSPERG, TCEA2, ID2, NDUFV1, SLC7A6, SOX18, TP53I13, MIR4750, SLC39A4, LMAN2, NDUFV1-DT, GALR3, MEPCE, SEPTIN1, PLK5, PMPCA, ENTR1, SACK1E, DUSP1,
ALKBH6, SLC39A1, SPEM2, STING1, ARRDC2, SWSAP1, INTS5, AP1S1, SLC35B2, MTA2, TMEM91, FOSL2, FGR, ID2-AS1, INO80E, FPGS, HINFP, CRIP2, GPR146, MIR7846, TUBA4B, MMP14, ALDH4A1, PACS2, TNFRSF1B,
DDRGK1, EMD, ATF4, MIR5787, RNU6-2, RN7SL402P, TBX10, PGLS, OSM, SEMA6B, RNU6-993P, INPP5E, CYGB, CDKN2B, MAPK11, C20orf144, RASA3, HIRIP3, CCDC183, MIR6786, CSNK1G2, MIR4321, KDM6B, TMEM259, C19orf53,
NOL3, A1BG, HOXC5, LINC01971, MDFI, SNHG16, FBXO24, TMEM115, MIR615, NLGN2, IQCN, TRIM28, CEBPA, GNA15, TMEM256, FADS1, TMEM256-PLSCR3, RN7SL541P, WDR54, SYNE4, GNAI2, C2orf81, TMEM179B, MIR4749, BSG,
CORO6, MAP3K14-AS1, FURIN, NIBAN3, TNNC2, RN7SL525P, CCM2, SNX21, TNS2, MIR6750, WFIKKN1, LAGE3, AIP, TUBB4B, POLR2L, TBL3, VAV1, MIR6807, PSPN, CHMP2A, CEBPA-DT, SNORD1C, TMEM223, KAT8, BORCS6,
TCIRG1, TBX6, MBLAC1, PAFAH1B3, MRPL52, DOK3, ESYT2, SLC7A7, MIR6748, CARNS1, FSCN1, HGS, KISS1R, SLC25A10, ARL16, MIR7847, BCL11A, LINC02560, MIR6514, TRAF4, HNRNPL, GLB1L, MIR629, GANAB, STK16,
ALOXE3, SHKBP1, SLC25A41, H4C5, TSPAN4, ITPA, AMH, BTG2-DT, BTG2, VKORC1, PLEKHO2, SLC35G6, NPTXR, MIR6757, B9D2, IQCE, CFAP184, MIR3186, PRCD, MIR320E, BCL9L, GRN, ANGPTL4, HYAL1, RNF126,
ELMO3, PPP1R27, UPK2, HOMER3-AS1, MIR1229, CPSF1, HOXC4, C10orf105, ELF4, ZBTB4, MIR4736, FBXO6, KREMEN2, POLR2A, STOML1, PML, ONECUT3, ZNF205, NOP16, H2AC7, H2BC7, INTS15, HIGD2A, MRI1, NELFB,
CIMIP2A, ZNF584, MIR1908, PIH1D1, RN7SL688P, EFNA4, ZSWIM1, FLNA, H4C9, RGS14, SYCE2, STPG3-AS1, TMEM129, TACC3, KCNK7, RNU6-1223P, HOMER3, NRGN, EFNA3, MCRIP1, BICDL2, TADA2B, ALDH16A1, UBE2M, STX5,
GAS6, NTN3, REX1BD, TRIP10, MFAP2, CIAO3, MZF1-AS1, GAS6-DT, PUS1, SLC43A1, MIR4721, CCDC9, A1BG-AS1, IFITM10, YPEL3, LINC01353, TUFM, H2AC11, STPG3, GPR108, H3C4, SNORD1B, MIR4281, SERTAD3, MIR5695,
ACOT8, SH2B1, PROCA1, TMEM102, PGS1, PIP5K1C, ZSWIM3, TBC1D24, RN7SL523P, CUEDC1, PTOV1-AS1, NOTCH1, NOP53, NHSL3, H2BC11, RPL19, NALT1, TLE2, MIR4674, THAP11, REEP4, HPCAL1, CEBPB, SNORD1A, SNCB,
FGF11, ROM1, AQP6, MYO1F, MIR142, CSNK1G2-AS1, EIF4E1B, CELSR3, RN7SL22P, FBRSL1, LRRN4CL, MIR6791, AQP5, TBC1D10C, ZBTB45, CCDC107, OXLD1, ZNF500, TAF6L, LINC02585, CBX3, GLRX5, CACTIN, SCARNA13, EML3,
RNA5SP468, NHERF1, NXF1, MIR3615, RNA5SP379, UBL4A, MIR328, MIR6797, LZTS2, CCDC137, HNRNPA2B1, ZNF3, CBX6, NEURL3, TAFA3, AURKAIP1, VWA5B2, CA9, KCTD2, MIR1290, NFKBIE, RAB11B, CEBPB-AS1, PTOV1, CCDC116,
TSC2, OGFOD3, RMI2, SMAD7, MIR1301, HEXD, MIR4999, GRPEL1, CNN1, SNHG10, MIR6821, B4GALT3, SOCS1, RAB11B-AS1, PPOX, FADS3, NTHL1, STK40, PEDS1, RNF151, GPR3, SFTPC, MAD2L2, RNU6-362P, DRAXIN,
PRSS53, LGI3, PEDS1-UBE2V1, CNIH2, PIM3, ARHGEF39, RFX1, ECSIT, PLCG2, VSIG2, CD79A, MRPL28, PRKCZ-AS1, TNFRSF10B, PHOSPHO1, C21orf58, R3HDM4, RCCD1, U2AF2, HSF4, MTURN, AVPR2, SCARNA21, GNB1, LTC4S,
PGAM5, PHF19, TFAP4, ACTL6B, RN7SL477P, CHRNB1, PCNT, ARHGEF1, CACNB1, MFRP, C1QTNF5, MED24, HOXC8, TEX19, NEMP1, RNU6-118P, CLTB, LINC01703, NAB2, KNSTRN, GLI1, MMP25, MRPL58, HSPB6, MIR6749,
PROSER3, RN7SL121P, ALKBH4, TBL1XR1, MIR6768, LRWD1, PUSL1, C20orf96, MAML3, TMEM141, CIMAP1D, SDHAF1, TCF3, PCIF1, ECSCR, SNORA78, TBKBP1, PGC, EPHB4, MANEAL, SPRED2, WDR83OS, CDKN2C, SNHG9, ACTB,
PPIL2, ZNF629, TBL2, WDR83, NUTF2, RPS2, ALKBH7, LYPD2, ACAP3, TSPOAP1, MAN2B1, CDC42BPG, TTYH3, TAF10, TIRAP, BAIAP2-DT, MNT, HOTAIR, HOXC11, TRAF2, BAIAP2, SLC34A3, KLF15, CEP95, ZXDC,
YDJC, GAPDH, NYAP1, RNF227, ADAM15, DHPS, PSTPIP1, CALR, POLR2G, FAF1, SLURP1, FARSA-AS1, VAMP1, WDR74, RNU2-2, SLC12A9, ZNF579, KIAA0930, CASTOR1, TBC1D9B, TLE5, RNU2-11P, TEDC2, TMEM143, SLBP,
RPS19, MXD3, MIR6752, BCL7B, KXD1, MIR6829, MIR5090, PLA2G15, FARSA, SYNGR4, DOK1, MIR6515, CYP27B1, RNU4-1, MEX3D, FLII, GATD1, EGR3, RNU4-2, NAGLU, VEZF1, RAD23A, FKBP8, CENPT, RNU6-446P,
SPEN, DDX49, SLC10A3, BAIAP3, C1orf167, BMP1, CTNNBIP1, UBA52, MRPS23, CPN2, CFAP119, ZNHIT2, RNF40, NPHS1, GADD45GIP1, B9D1, RN7SL45P, TJP3, LINC01819, COPE, PDE6G, MAPK7, STAC2, CHD4, KANK3,
LRTM2, RNU6-1238P, LINC02288, MIR6727, EEF1AKMT3, VPS11, B3GAT3, DDX41, H2BC8, CALML6, MIR3154, SNAI3, MIR199B, SPRYD3, SLC61A1, TENT5A, TRIM52, WDR38, H2AC8, PSD, FKRP, MIEF2, TPP1, TRIM52-AS1, FBXL15,
RNF224, HOXC-AS3, ZNF646, HOXC-AS1, DDX5, ODAD1, JAK3, NAT16, ZNF668, RN7SL833P, PPP4C, DPH1, HOXC10, ATXN2L, MIR4492, SNORD23, RNF26, PTGR3, SEMA3B-AS1, CD2BP2, TMEM151B, SNORA64, HEXD-IT1, CA11, EMP3,
JTB, METTL1, SEMA3B, CAMTA2, MRPS15, FBXO2, USP21, CDK4, MRPL49, MIR1237, B3GNT3, LASP1, ATP11A-AS1, LSM10, SLC7A10, ADGRE5, CYSRT1, FAU, YBEY, TSPOAP1-AS1, MIR6849, HOXC-AS2, HOXC6, MIR196A2, HOXC9,
UBOX5, INKA1, MCM3AP, MARCHF9, NEK6, TSHZ1, MIR1234, SLC39A3, MFNG, TM7SF2, NCAPD2, MYO7A, H2BC12, RTEL1-TNFRSF6B, DNASE1L2, CAMK2G, GAS6-AS1, LSM4, TNFRSF1A, SNX32, MSL1, MRPL51, MIR200CHG, STRN4, SMIM22,
ZNF469, SEPTIN12, HYAL3, NAA80, MEIS1-AS3, SYP-AS1, RNU6-495P, MEIS1, LINC01841, OGFOD2, RTEL1, FASTKD5, THRA, GSEC, STMN3, H2AC12, ANKZF1, SNORA10, ATG9A, ST3GAL4, RNU6-487P, BRF1, SCN1B, APLP1, XXYLT1,
POLR2I, MXRA8, TFR2, SLC25A47, SPRY2, GPRIN1, MAN1B1-DT, ESAM, MAP3K3, RNU6-384P, ECI1, MAN1B1, H6PD, TMEM59L, GDF15, LINC01431, BEST4, CRLF1, ZNF771, MIR200C, TRADD, PLSCR3, PTGER1, INAVA, MIR6731,
HRC, RPL35, HMGA1
